Organism: Homo sapiens
Source: DSigDB
Evidence: PubChem bioassay activity

Targets (10):
- PPARD (peroxisome proliferator activated receptor delta): Potency 24.2623 uM
- NR3C1 (nuclear receptor subfamily 3 group C member 1): Potency 24.2623 uM
- AR (androgen receptor): Ratio Potency (uM) 39.6234 uM; Ratio Potency (uM) 39.9575 uM; Potency 62.1889 uM
- GFER (growth factor, augmenter of liver regeneration)
- NR1I2 (nuclear receptor subfamily 1 group I member 2): Potency 15.8489 uM; Potency 19.9526 uM; Potency 39.8107 uM
- ESR1 (estrogen receptor 1): Potency 0.2207 uM; Potency 0.4443 uM; Potency 0.4802 uM; Ratio Potency (uM) 1.12685 uM
- NFE2L2 (NFE2 like bZIP transcription factor 2): Potency 17.5272 uM; Potency 27.0008 uM; Potency 30.6379 uM; Ratio Potency (uM) 31.6884 uM
- PPARG (peroxisome proliferator activated receptor gamma)
- PAFAH1B2 (platelet activating factor acetylhydrolase 1b catalytic subunit 2)
- AHR (aryl hydrocarbon receptor): Potency 30.6379 uM

Compound: Bisphenol A
